scc-1
Caenorhabditis elegans, WormEnrichr library PPI Hubs BioGRID 2018

Set type: interaction partners of the named gene

Genes (11):
atl-1, gba-3, ctsa-1.2, scc-3, cpr-9, vig-1, cpl-1, idpp-14, mak-1, B0024.11, ragc-1
